Organism: Homo sapiens
Source: KEA3, GTEx.coexp library
Content: genes co-expressed with the kinase across GTEx samples

Co-expressed genes (300):
PYY2, CTSA, LINC01807, C4B, SERINC5, DDB1, SEMA6A, VSTM4, FAM43B, PEG3, AOX1, VAPA, FBXO9, ALAS1, ZNF616, SERPINA5, MC2R, LEMD1-AS1, COX7A2L, ZMYM3, ABCB1, MED25, PBX3, GOLM1, ARHGEF28,
PLEKHA5, ACSF2, CELA1, KLHDC8B, HHAT, HELQ, DLK1, BABAM2, FBXO21, SMARCA1, AKAP7, C2CD2, CIMIP2B, ANKRD52, MORC4, STAR, TUSC3, NUP62CL, CDKN1C, LRRC61, ZNF503-AS2, SLC16A2, TRUB1, KCTD14, MTFR1L,
BAMBI, VEPH1, INTS9, FDXR, MTA3, FOXL2NB, SCAP, MSH6, CYP21A2, ALDH3A2, H3-7, AP2A1, KCNQ1, C1QTNF1-AS1, PAQR5, MAP3K15, RPP25, ERN1, CCN3, CYP11B1, MSI2, HDHD3, AQP11, COX19, NXPH1,
LINC01814, MRAP, MGARP, AUH, GSTA4, TKFC, LINC01502, BORCS7, SLC16A9, ASB4, MCOLN3, MED12, IDH1, NR0B1, COPG2, ARX, EPHX1, RBP1, PPIAP46, SLC46A1, ABCF3, TSPAN17, AKR1B1, ACP1, SLC40A1,
TBC1D8B, HIBADH, TCEAL9, NECAB3, BST2, IGDCC4, LMBR1, SIGLEC11, GATA6, NIT1, PDGFD, SCARB1, CRIPTO3, CERS2, GASK1B, ELP1, TMEM221, IFI27L1, ING2, ARHGEF40, RWDD4, SLC35F5, APOE, LACTB2, ALKAL2,
LRRN3, COBLL1, KIF16B, NHLRC4, SGSH, SAT2, TMEM209, DUSP16, SIMC1, TMEM150C, KCNK3, PARP11, CCDC134, ZIM2, HSPA9, SCML2, LINC02363, TBC1D4, RGN, GASK1B-AS1, SLC23A2, ZNF275, TSFM, BAHD1, SLC47A1,
PRDX3, KCTD3, HSD3B2, NR5A1, PPY2P, PEBP1, MLEC, CDK20, SULT2A1, LINC00887, PHF6, OBSL1, RARRES2, UNG, CYP17A1, MINAR1, MCF2, TRAPPC2L, SNAP47, ARFGAP3, AS3MT, RARS2, MCFD2, IREB2, ABCC3,
JADE3, ABCA1, FOXL2, TMEM138, QPRT, ABCD1, SEMA6A-AS1, TTC8, NBPF1, PEX3, RBBP7, PTOV1-AS1, ST3GAL5, UBXN8, AADAC, MISO1, PPIF, CLRN1, MEIS1-AS2, PHACTR2, SPTSSA, LINC01778, ZNF280A, HSPD1, COQ6,
GSTA3, ZNF765, NCBP2L, ZNF641, TRIM24, C8orf33, PDSS2, CYP11A1, SIGLEC16, GRPEL1, IFITM10, PNKP, UNC119B, MRPL33, STAMBPL1, PABPC5, TRMT112, FNDC4, HS2ST1, LINC02476, RMDN2, MYO7A, LRMDA, ADGRV1, MAP3K5,
PCCB, PAQR7, HS6ST1, TBX3, FADS2, COX15, ESR2, PWWP3B, TSPAN12, CLCN7, MRPL49, CYB561A3, GSTA1, ZSWIM5, WHRN, VAT1, GSTA5, FDX1, UROD, ATR, POR, CHCHD2, LONP1, KCNJ5, LINC02691,
BCAT2, HIBCH, SOAT1, CTNNAL1, MERTK, CREBL2, TPD52L1, LINC00940, ZNF75D, CCDC170, GNPTG, PCED1B, GIPC2, RNLS, LINC00174, KIAA1958, CYP2W1, KCNN2, QPCT, DHCR24, RDX, PORCN, INHA, CLPTM1, ALAD,
RBKS, PAPSS2, SLC8B1, GNS, TXN2, KLHDC8A, NFS1, CYB5B, OSBP, ELP6, CILK1, ST3GAL4, ZBED10P, BSDC1, DNAI3, KLHL4, NRK, MTRNR2L5, TM7SF2, PRLR, ALG14, PLBD2, SNTB1, SREBF1, GALM

Kinase: AMHR2 (anti-Mullerian hormone receptor type 2)
